HSF4 (heat shock transcription factor 4)
Homo sapiens, TFLink, small-scale evidence

Targets (4):
- RAD51 (RAD51 recombinase): inferred by curator [TRRUST]; PMID 22587838, 29087512
- DNASE2B (deoxyribonuclease 2 beta): inferred by curator [TRRUST]; PMID 23507146, 29087512
- CRYGC (crystallin gamma C): inferred by curator [TRRUST]; PMID 29087512, 19250318
- HIF1A (hypoxia inducible factor 1 subunit alpha): inferred by curator [TRRUST]; PMID 29087512, 21258402
